Set: spectrin-associated cytoskeleton
Species: Homo sapiens
Database: Harmonizome dataset GO Cellular Component Annotations 2023
Description: The part of the cytoskeleton composed of spectrin, protein 4.1 and ankyrin. Spectrin-associated cytoskeleton is associated with the plasma membrane. (Gene Ontology, GO_0014731)
Link: http://amigo.geneontology.org/amigo/term/GO:0014731
Set type: cellular component
Association: gene-cellular component associations from curated gene annotations
Measurement: association by literature curation

Genes (8):
DMTN ANK1 SPTBN1 EPB41 RHBG SPTA1 SPTB ANK3
